Relations of Homo sapiens ZSWIM1 in curated interaction databases, through Pathway Commons

ZSWIM1 interacts with ELAVL1 (BioGRID) [PMID 19322201]; HNRNPL (BioGRID) [PMID 28611215]; RIGI (BioGRID) [PMID 32513696]; SCRIB (IntAct) [PMID 24550280].